# BIOCARTA_EICOSANOID_PATHWAY

Organism: Rattus norvegicus
Source: MSigDB C2, Enrichment Map gene sets
Note: members projected from human orthologs

Genes (22):
- Alox5 (arachidonate 5-lipoxygenase)
- Alox5ap (arachidonate 5-lipoxygenase activating protein)
- Cyp2j4 (cytochrome P450, family 2, subfamily j, polypeptide 4)
- Cysltr1 (cysteinyl leukotriene receptor 1)
- Cysltr2 (cysteinyl leukotriene receptor 2)
- Ephx1 (epoxide hydrolase 1)
- Ephx2 (epoxide hydrolase 2)
- Hpgds (hematopoietic prostaglandin D synthase)
- Pla2g4a (phospholipase A2 group 4A)
- Plcb1 (phospholipase C beta 1)
- Ptger1 (prostaglandin E receptor 1)
- Ptger2 (prostaglandin E receptor 2)
- Ptger3 (prostaglandin E receptor 3)
- Ptger4 (prostaglandin E receptor 4)
- Ptges (prostaglandin E synthase)
- Ptgfr (prostaglandin F receptor)
- Ptgir (prostaglandin I2 receptor)
- Ptgis (prostaglandin I2 synthase)
- Ptgs1 (prostaglandin-endoperoxide synthase 1)
- Ptgs2 (prostaglandin-endoperoxide synthase 2)
- Tbxa2r (thromboxane A2 receptor)
- Tbxas1 (thromboxane A synthase 1)
